microRNA set: GO0045739 positive regulation of dna repair
Species: Mus musculus
Database: miEAA, miRWalk GO mature

microRNAs (15):
mmu-miR-124-3p mmu-miR-149-5p mmu-miR-15a-5p mmu-miR-181a-5p mmu-miR-195a-5p mmu-miR-199a-5p mmu-miR-19b-3p mmu-miR-301b-3p mmu-miR-30a-5p mmu-miR-31-5p mmu-miR-34a-5p mmu-miR-449a-5p mmu-miR-7b-5p mmu-miR-9-5p mmu-miR-93-5p
